ADP binding
Schizosaccharomyces pombe, Gene Ontology annotations

Binding to ADP, adenosine 5'-diphosphate.

Identifier: GO:0043531
Synonyms: adenosine 5'-diphosphate binding; adenosine diphosphate binding
Parent terms: is a adenyl ribonucleotide binding; is a anion binding
Aspect: molecular function
Evidence codes: IBA biological aspect of ancestor; IDA direct assay; IMP mutant phenotype

Genes annotated directly (4):
- atp2 (F1F0 ATP synthase subunit beta): enables, IMP PMID:1831760
- pgk1 (phosphoglycerate kinase Pgk1): enables, IBA
- cbs2 (protein kinase activator): enables, IDA PMID:17937917
- atp1 (F1F0 ATP synthase subunit alpha): enables, IBA
